Organism: Homo sapiens
Source: Enrichr library GO Molecular Function 2026
Set type: genes annotated to a Gene Ontology molecular function
Resource: http://www.geneontology.org/

Genes (77):
ATG4A, ATG4B, ATG4C, ATG4D, BLMH, CAPN1, CAPN10, CAPN11, CAPN12, CAPN13, CAPN14, CAPN15, CAPN2, CAPN3, CAPN5, CAPN6, CAPN7, CAPN8, CAPN9, CAPNS1, CAPNS2, CASP1, CASP10, CASP12, CASP14,
CASP2, CASP3, CASP4, CASP5, CASP6, CASP7, CASP8, CASP9, CFLAR, CTSB, CTSC, CTSD, CTSF, CTSH, CTSK, CTSL, CTSO, CTSS, CTSV, CTSW, CTSZ, ESPL1, LGMN, MALT1, PDIA3,
PIGK, RCE1, SFRP1, TINAG, UCHL1, USP1, USP10, USP11, USP12, USP13, USP14, USP15, USP16, USP2, USP20, USP27X, USP29, USP30, USP33, USP34, USP37, USP49, USP5, USP6, USP7,
USP8, USP9X

Gene list: Cysteine-type Endopeptidase Activity (GO:0004197)
